# ZNF709 (zinc finger protein 709)

Organism: Homo sapiens
Source: ChEA3 tissue library, fibroblast
Content: genes co-expressed with the factor in samples of this tissue

Co-expressed genes (300):
NDUFS5P1, CYCSP29, RP5-905H7.7, KRT8P15, ZNF72BP, PPP1CB, RP11-362A1.2, RP11-101E5.7, ZNF833P, RP11-152F13.10, ZFP64P1, RP11-707M1.1, NCOR1P2, RP11-331F4.1, RAP2B, RP11-142L1.3, AC005189.6, MTCO3P40, MTCO3P1, RP11-288C17.3, RP11-316M21.9, IL20, BECN2, CTTN, EEF1AKMT3,
CAMK2D, PRELID3B, TRA2A, PGC, ZNF863P, RPL31P41, RPL17P17, RP11-793H13.12, CSNK1A1, ADSS1, ZNF227, STRN3, SAR1A, HARBI1, CARMIL1, RP11-344P13.3, RPL10P15, MRPS36P1, CAPZA1, CHP1, TLK1, C6orf62, CR769776.3, PTEN, CR848007.5,
TAPBP, ZSCAN5B, SNX5P1, PLGRKT, TXLNA, DPYSL2, CRYBA4, EIF4EP1, CTD-2248H3.1, CTD-2138O14.1, RP11-466F5.6, SRPRB, MARCKS, ARID5B, ARF6, RP11-80I15.1, RP11-463D19.2, RP11-114M5.1, HAUS4P1, ATP6V0E1P2, ANKRD29, AC006042.8, SLC39A11, MTCO3P29, MOB1A,
RBMS3, RP11-807C20.2, TMEM33, ZC3H12B, FNIP1, RWDD2B, PCNPP5, ERO1A, PRPF39, CTB-49A3.1, TMEM263, CDC42P3, CNOT9, EIF2S3, LSM3P5, DNAJC16, THAP12P3, RP11-566K19.5, ZDHHC8BP, AC074117.13, TOR1AIP2, EFCAB6, RP11-51L5.5, GAPDHP2, RP11-288E14.2,
STAM, MIER1, RNF217, RP11-83M16.1, RP11-972L6.2, G6PC1, PDZD11, ZNF286A, CFAP263, MBD4, LYL1, RP11-175B9.2, PNPO, RPS15AP1, RP11-46D6.5, RP11-108F13.2, RBMS1P1, RP11-156F23.2, ANKRD10, ZFAND1, RPL18AP7, EEF1GP1, GCNT4, MIMS1, ICE2P1,
URGCP-MRPS24, WASHC2EP, BICC1, LILRB5, CNP, FKBP1C, CTAGE11P, RP11-571F15.3, HMGB3P14, RP11-1109M24.7, PLA2G4A, TRAPPC2, FGF7P1, RP5-1000K24.2, BOLL, PIGFP1, CFAP70, DCUN1D4, RPL23AP45, RPL5P17, PCNPP4, SFTPB, NR1I3, AC007325.1, PDE3B,
CTD-2547L16.3, IQCF3, MIMS3P, HOGA1, TAS2R12P, LCLAT1, SAR1B, STAT2, DNAJC3, MTHFD2P4, PRXL2C, PSME2P2, APOBEC3C, TBL1XR1, HSPE1P21, PSG10P, RP3-369A17.6, OMD, PAFAH1B2, ZFX, RPE, CFAP97D1, CTD-3018O17.6, LSM12, DDAH1,
IFT56, AP3S2, FTLP2, RNFT1P3, CYP26C1, CDC42P5, IL15, BLOC1S3, LAMB4, RRN3P1, UBR2, TCEAL1, PINLYP, EIF4A2P2, SLC30A2, RPL21P4, AGMO, ALDH6A1, GYPA, GAPDHP24, SPEF2, AEBP2, FTLP15, GGT6, CTD-2345M20.2,
BNIP2, RP11-1148O4.1, RP11-111F16.2, OR2A15P, CTD-2315A10.1, FTLP5, SEC22B, FCF1P1, RP11-9D8.1, TMIGD2, TSPYL1, IRF2BP2, AC145212.1, INSL3, SLC23A3, CYP20A1, RP1-179N16.3, NACA3P, HELZ, HUS1, MCOLN3, PTH2, GLRXP3, PPP3CA, ATL3,
SGPP2, RPL7AP28, RPL7AP33, RP11-487I5.4, RNF223, TOB1, FRS2, SPCS2P4, SNTB2, RPL35AP32, NDUFV2P1, SRGAP2C, CCDC69, GLRA3, NEIL2, PP2D1, PSMA5, TUBGCP5, ZNF736P3Y, CLEC4C, CAGE1, TPTE2P6, RP11-234P3.4, IDI1, SNX24,
CBR4, CIROZ, TMEM161B, HSP90AA6P, CDK20, AKNAD1, AC002984.2, BAG4, NBPF17P, PSMB6, CRYZL1, PDCL3P7, GUSBP1, METTL21EP, SLC14A2, ADIPOR1P1, CEP15, RP11-235E17.2, NF2, RPL35AP15, MAPRE1P1, RPL21P127, AC018738.2, RP11-330C7.3, RP11-1021N1.1,
ARB2A, CASP4, CASP2, PGPEP1L, SMU1, ZNF141, ACAT2, LAMTOR3P1, RP11-64K7.1, RP4-673D20.3, TMEM14A, TBK1, MAPK1IP1L, EEF1A1P25, CTD-2542C24.2, MDM4, NDUFB4P10, EEF1A1P8, RP11-1060J15.3, LDHAL6CP, AP002962.1, NOS2P3, CR1, RPL21P129, ATP5MFP1
